Vacuole
Homo sapiens, Harmonizome dataset COMPARTMENTS Curated Protein Localization Evidence Scores 2025

A closed structure, found only in eukaryotic cells, that is completely surrounded by unit membrane and contains liquid material. Cells contain one or several vacuoles, that may have different functions from each other. Vacuoles have a diverse array of functions. They can act as a storage organelle for nutrients or waste products, as a degradative compartment, as a cost-effective way of increasing cell size, and as a homeostatic regulator controlling both turgor pressure and pH of the cytosol. (Gene Ontology, GO_0005773)

Link: http://amigo.geneontology.org/amigo/term/GO:0005773
Set type: cellular component
Association: protein-cellular component associations by integrating evidence from manual literature curation
Measurement: association by literature curation

Genes (726):
ARSK LMBRD1 SLC37A3 HLA-DRB1 HLA-DRB5 TBC1D5 PLEKHM1 PLEKHM2 MCOLN1 SLC39A14 CLCN4 ATRAID TP53INP1 TP53INP2 SPAG9 GABARAP ABCA2 SPACA3 SPPL2B RAB23 SFTPD ARSG LITAF SLC30A2 DRAM1
DRAM2 SLC15A4 FFAR4 GPR137C GPR137B SNAP23 NPRL3 TRPV3 SLC26A11 TNFAIP3 DTX3L SLC39A8 TMEM63A VAMP8 SEC13 TMEM175 RHEB CXCR2 KCNK6 TMEM150C MTOR CTNS FNIP1 TMEM59 PRSS57
WDR45B AKR1B10 CALCRL CXCR4 FTH1 UBQLN1 UBQLN4 DAPK2 ULK1 FYCO1 SEH1L PDGFRB RUFY4 MAPK15 GLMP ANXA6 M6PR VPS39 TSC1 CLN5 RAB7B SNX14 ATG14 JMY TBC1D25
EPDR1 ABCD1 ABCD4 SZT2 SAR1B HLA-DMA VOPP1 TSC2 ATXN3 ITFG2 BCL10 TMEM9 GABARAPL2 TRIP10 GPR137 AP5M1 ARL8B LAMTOR4 TFEB UBXN6 ACP5 DEPTOR HLA-DRA PRSS16 DEPDC5
STXBP2 RB1CC1 TFE3 LAMTOR2 LAMTOR3 VPS33B PIP4P2 STING1 SLC49A4 RUBCNL MARCHF3 MARCHF8 SLC66A1 SPAAR MEAK7 PIP4P1 TBC1D7 MFSD8 FCMR MIOS CYLC1 ATG5 SLC2A6 HPS6 VMA12
MAPKAP1 HYAL3 RAB9A IFITM3 IFITM1 ZFYVE1 MPEG1 LRRC8E LRRC8A AP5S1 CD1E CD1D HYAL2 GPR155 MITF TM4SF5 BACE1 CD164 ANKRD27 ADA WDR81 SLC6A4 FNBP1 IFITM2 TMEM9B
TMEM97 RRAGD RRAGA RRAGC MAP1LC3B PIK3C3 CTBS VMA22 MYO7A NAPSA WIPI1 SRC SORT1 RNF152 VPS41 VPS4A ANXA11 SLC31A2 PLD3 HGSNAT HCK EPG5 OCA2 SLC38A9 HLA-DMB
SLC38A7 P2RX4 RICTOR CTSH ABCB9 AUP1 TYR ATP10B PRTN3 TMBIM1 CDIP1 CHIT1 NCOA4 SH3GLB1 DEFA4 TMEM165 RAB27A VTI1B TECPR1 SIDT2 SLC35F6 SLC29A3 LAPTM4A HLA-F VPS13C
VPS13A GPR143 CTSO LAPTM4B LAMTOR5 ATP6V1D EEF1A1 RNF13 DNAJC3 PIGR ATP6V1F LAPTM5 ATP6V0E1 ENPP1 CYB5R3 ATP6V0E2 ATP6V1H CPPED1 ATP6V1A DNAJC5 ORM2 GPC6 TM6SF1 AP1B1 ATP6AP1
ATP6AP2 RAB44 TOLLIP STOM CHMP6 GNAI1 WDR11 LGMN RRAGB GPC1 GPC2 ATP13A2 TOM1 ATP6V1B2 ACR FPR1 AHNAK GPC5 GPC4 GNAI3 GPC3 CLTC CPNE1 NCAN NCSTN
EEF1A2 RNF103-CHMP3 SCARB1 DYNC1H1 VPS18 VPS11 CTSB CTSA NCF2 NCF1 NCF4 UNC13D CTSL RPTOR CTSK KPTN RNF167 AP3D1 SLC15A3 CTSS CTSZ AP1M2 AP1M1 OSBPL7 TUBB4B
CTSG CTSF CTSD ACAN SQSTM1 HGS RAB12 RAB14 SLC46A3 STARD3NL ATP11C ATP11B ATP11A BLOC1S1 TMEM25 ATP8A1 DEFA1B IFI30 CALCOCO2 TOM1L1 DCN ENPEP SPAM1 TINAGL1 GAA
CPNE3 ADRB2 PRELP TXNDC5 PRMT1 PRICKLE1 PCYOX1 EGFL7 OSTM1 UBA52 AP1S1 MNDA AP1G1 SLC2A8 LNPEP CEACAM6 CEACAM8 FMOD SRGN STX17 DPP4 DPP7 BCAN TMEM106B KCNQ1
HRNR ABCC10 TRIM32 NPC2 HSP90AA1 RAB37 RAB38 RAB3D HSPA8 GC TTR TMEM192 SLC48A1 GCA NPC1 SNAPIN VASN VPS16 GM2A HPS1 BORCS5 RMC1 MARCHF1 BORCS8 ADA2
MAGT1 PLAAT3 MYL11 PLAAT1 PGAP6 CBLIF MINAR2 CHMP1B VMP1 ARHGAP45 CHMP7 HPSE C3AR1 USP4 USP5 USP6 BGN SFTPA2 VCAN SLC7A14 BORCS6 BORCS7 IRAG2 CHMP5 CLTA
OCLN GUSB NSF PI4K2A NHLRC3 TLR3 TLR7 TLR8 TLR9 PCSK9 PPT1 PLA2G5 ANKFY1 GZMB PDE1C PRKCD FTL SERPINB3 AP2M1 AGA VMA21 NAT8 CYB561A3 RPS6KC1 LPCAT1
PA2G4 GDI2 GLIPR1 DAGLB NAAA VAT1 NDUFC2 SNCA SMPD1 ARL8A GYG1 CSF3 RNF183 SYT12 ATP6V1G2 ATP6V1G1 GNS LAMTOR1 SLC17A9 TEX264 GGA3 MFSD1 CHMP4B CHMP4C STS
CFTR HEBP2 MYO6 EGF TIAL1 IDS C3 CP AP3B1 CDC50A STARD3 SYT7 FRK BST2 ABCA13 ATP6V0D1 FLCN ARRB1 SCGB1D1 RAB29 SGSH PADI2 ATP6V1C1 ANXA2 RAB5C
DAB2 PYGB ATP6V0D2 CHMP1A SAR1A ATP6V1E1 AP1S2 AP1S3 MLC1 NAPRT ATP6V0B ATP6V0C LAMP1 ASAH1 TRPM2 IRGM ENTPD4 FAF2 VPS35 TCN2 MANBA PRDX5 CD34 OCIAD2 RNASEK
RNASE3 RNASE2 SDC1 SDC2 SDC3 SDC4 BLOC1S2 SESN2 OCIAD1 NAGLU SERPINA3 AZU1 GNB4 GNB1 GNB2 MAPK1 CLN3 RAB7A ANPEP PRCP ZNF395 PSEN1 FLOT1 IMPDH1 VNN1
AP2A2 PRKD1 WDR41 ITM2C ADAM8 GNA11 RAP1B LDLR ATP6V0A4 SPG11 CHMP2B CHMP2A AP2A1 KERA TMEM179B PRSS2 DSN1 AP3M1 SERPINB13 TBC1D14 DNAJC13 BPI PRKCSH PSMD1 TUBB
CST7 PTGES2 PYCARD APOB UNC93B1 MFSD12 ACLY MGST1 VAPA ACTR10 CKAP4 CREG1 AGRN SLC12A4 TRIM23 ABHD6 CSF3R ELANE CSPG5 CSPG4 ECE1 STK11IP ACE ACD CPQ
PLA2G4E CMTM6 HSPG2 KXD1 OMD CHID1 B4GALT1 WDFY3 LRP2 CCT2 KCNE2 KCNE1 VPS26A CUBN SPNS1 RAB2A CD74 TMEM79 RDH14 NKG7 IST1 DDOST SLC44A2 C1D ACTR2
IDUA NAPG S100A7 LUM CD63 STX3 STX4 STX7 AP5B1 TPCN1 CRHBP PLAC8 LYN SNAP29 CCT8 SNX2 SNX1 SNX6 FABP5 NEU4 LYZ RETN VAMP7 AP2S1 SLCO4C1
SDCBP DNASE2 GPLD1 DEFA1 DEFA3 ARSA NFAM1 OGN VAMP4 CTSV SPPL2A CLCN3 CLCN6 CLCN5 GDAP2 CLCN7 TRAPPC1 LRRK2 CAP1 MPO VCP COL6A1 ATG4B ZFYVE26 PEG3
GALNS GRN SPHK2 SURF4 VLDLR RNASET2 GOPC AP2B1 ANKRD44 RAMP3 SYNGR1 RAMP2 TPCN2 ATG16L1 PLA2G15 VTI1A GNAQ GRIN2B HPS4 HEXA SCARB2 SLC36A3 GALC GBA1 ATP6V0A1
ATP6V0A2 ACP4 GLB1 WASHC1 LITAFD SLC36A4 CTSC NPRL2 SLC36A1 SIDT1 ATG12 B2M ACP3 LAMP2 ULK2 ULK3 HEXB TBC1D12 CYBRD1 NEU3 NEU2 HLA-DQB2 MAP1LC3C MAP1LC3A ATG13
LARS1 MAP1LC3B2 GLB1L HLA-DOA VAC14 GNPTG MAN2B1 MAN2B2 ATP6V1G3 UVRAG RAB9B SLC17A5 FUCA2 FUCA1 HLA-DQA2 WDR24 SLC11A2 GABARAPL1 HLA-DOB PLEKHF1 ABCA5 HLA-DRB3 HLA-DQA1 ATP6V1C2 LAMP3
LAMP5 MCOLN3 VPS33A WDR59 ATG9B ATG9A ATP6V1B1 PPT2 ABCB6 GGH GLB1L3 GLB1L2 SPPL2C TCIRG1 CYB561 BECN1 CD68 PIP4K2B SLC36A2 PIP4K2C PIP4K2A SLC11A1 RAB24 HLA-DPA1 RAB3GAP2
RNF19B
